# lipid oxidation

Organism: Candida albicans SC5314
Source: Gene Ontology annotations
Aspect: biological process
Evidence codes: IMP mutant phenotype

The removal of one or more electrons from a lipid, with or without the concomitant removal of a proton or protons, by reaction with an electron-accepting substance, by addition of oxygen or by removal of hydrogen.

Genes annotated directly (6):
- SSK2 (mitogen-activated protein kinase kinase kinase): acts upstream of or within, IMP PMID:39432552
- GPX3 (Gpx3p): acts upstream of or within, IMP PMID:39432552
- GLR1 (glutathione-disulfide reductase): acts upstream of or within, IMP PMID:39432552
- PBS2 (mitogen-activated protein kinase kinase): acts upstream of or within, IMP PMID:39432552
- CAP1 (DNA-binding transcription factor): acts upstream of or within, IMP PMID:39432552
- HOG1 (mitogen-activated protein kinase): acts upstream of or within, IMP PMID:39432552

Further genes annotated to more specific terms (18):
CAT2 PXP2 PEX5 PXA1 CAALFM_C604560WA POX1 FOX2 FOX3 ALK8 POX1-3 PEX11 CAALFM_CR08670CA POT1 POT1-2 PXA2 ECI1 CAALFM_CR08920WA CAALFM_CR09510CA

Identifier: GO:0034440
Parent terms: is a lipid modification
Child terms with annotated genes: fatty acid oxidation (18)
